Metabolism Of Steroids R-HSA-8957322
Homo sapiens, Enrichr library Reactome 2022

Set type: genes taking part in a curated pathway
Resource: https://reactome.org/download-data

Genes (153):
MBD4, CYP21A2, NFYB, LBR, PKMYT1, CYP2R1, ALB, TSPO, SEC24A, CYP11A1, SREBF1, SLC51A, SCAP, CYP27A1, AKR1B1, DHCR7, ACACA, AKR1C4, ACACB, FABP6, SRD5A1, FDXR, NR1H4, MSMO1, SLC51B,
CYP7B1, SRD5A3, FASN, LIN9, ELOVL6, SEC24B, ACOT8, STARD4, HSD17B11, HSD3B1, ARV1, CHD9, OSBPL1A, DAND5, NCOA6, FDPS, CYP39A1, HMGCS1, CYP24A1, PTGIS, VDR, CH25H, CYP11B1, SLCO1B1, RAN,
CUBN, HMGCR, GC, FDX1, MBTPS1, SUMO2, HSD3B2, PPARA, KPNB1, STARD3, CARM1, CYP7A1, CD163L1, RXRA, HELZ2, FDFT1, NCOA1, IDI1, AKR1C2, PMVK, SAR1B, CYP46A1, LGMN, CYP17A1, STARD5,
CHGA, SLC10A2, AKR1B15, SMARCD3, BAAT, SLCO1A2, OSBPL7, OSBPL9, SOAT2, MVK, IDI2, HSD11B2, LMBR1, SQLE, SLC10A1, OSBPL6, TSPOAP1, MVD, HSD17B4, SH3D19, CYP27B1, HSD17B2, CYP19A1, AKR1C3, INSIG1,
LRP2, SLC27A2, NFYC, SEC24C, ACOX2, STARD6, POMC, OSBPL3, PLPP6, SRD5A2, DHCR24, OSBPL2, ABCC3, SYCP2, CYP51A1, CYP8B1, TM7SF2, SEC24D, GPAM, CYP11B2, UBE2I, HSD17B12, SCD, INSIG2, HSD3B7,
HSD17B3, HSD17B1, STARD3NL, LHB, AKR1D1, PIAS4, CREBBP, LDLRAP1, SC5D, NFYA, ABCB11, TBL1XR1, NCOA2, HSD17B14, OSBP, MBTPS2, SLC27A5, AKR1C1, SEC23A, HSD11B1, SERPINA6, SLCO1B3, AMACR, NSDHL, FDX2,
TBL1X, GGPS1, SREBF2
